Relations of Homo sapiens ERVV-1 in curated interaction databases, through Pathway Commons

ERVV-1 interacts with SMAD9 (BIND/BioGRID/HPRD) [PMID 15231748].